Organism: Gallus gallus
Source: Gene Ontology annotations
Aspect: biological process
Evidence codes: IBA biological aspect of ancestor; IEA electronic annotation

Genes annotated directly (2):
- HYOU1 (hypoxia up-regulated 1): involved in, IBA
- A0A8V1A7Z6: involved in, IBA; IEA

GO term: negative regulation of hypoxia-induced intrinsic apoptotic signaling pathway
Any process that stops, prevents or reduces the frequency, rate or extent of hypoxia-induced intrinsic apoptotic signaling pathway.
Identifier: GO:1903298
Synonyms: down regulation of intrinsic apoptotic signaling pathway in response to hypoxia; down-regulation of intrinsic apoptotic signaling pathway in response to hypoxia; downregulation of intrinsic apoptotic signaling pathway in response to hypoxia; negative regulation of hypoxic stress-induced intrinsic apoptotic signaling pathway; negative regulation of intrinsic apoptotic signaling pathway in response to hypoxia
Parent terms: is a negative regulation of cellular response to hypoxia; is a regulation of hypoxia-induced intrinsic apoptotic signaling pathway; is a negative regulation of intrinsic apoptotic signaling pathway
Regulates: negatively regulates intrinsic apoptotic signaling pathway in response to hypoxia
